# MAPK8IP2

Organism: Homo sapiens
Source: miEAA, miRTarBase mature

microRNAs (22):
hsa-miR-1237-5p, hsa-miR-296-3p, hsa-miR-3180, hsa-miR-3180-3p, hsa-miR-3196, hsa-miR-3621, hsa-miR-377-5p, hsa-miR-4447, hsa-miR-4472, hsa-miR-4488, hsa-miR-4663, hsa-miR-4697-5p, hsa-miR-4728-3p, hsa-miR-6086, hsa-miR-655-5p, hsa-miR-6816-5p, hsa-miR-6846-5p, hsa-miR-6848-5p, hsa-miR-7160-5p, hsa-miR-7162-3p, hsa-miR-8077, hsa-miR-92a-2-5p
